Gene list: branched-chain amino acid metabolic process (GO:0009081)
Species: Danio rerio
Database: FishEnrichr library GO Biological Process GeneRIF Predicted zscore
Set type: genes predicted for the term from their co-expression with genes already linked to it

Genes (102):
ctnna1 sec13 gspt1l nusap1 utp25 kri1 dhfr unga sox11b smad5 prim1 aspm gpc4 ddx27 vangl2 selenoh ajuba elavl1a nucleolin dtl dpy30 gsc cdt1 pes1 alcamb
cdx4 rac1a ssrp1a hes3 dvl2 hdac1 prmt6 aurka tbx16 vox hspb1 wee1 foxi1 asb11 ybx1 rad21a racgap1 ezh2 akap12b panx1a mapk14a polr1d id1 prpf8 mthfd1b
eif4ebp3l nop10 sox19a smarca4a cdc25b ddx39ab dld tor1 ttk ctcf ncaph cdkn1ca ryk pou5f3 stm snai1a pcna ror2 prps1a ccnd1 nolc1 hcfc1a ruvbl1 gar1 plrg1
lbr dkc1 pip5k1aa cdk2 metap2b sall4 fgf3 snu13b rap1aa slc43a1a slc16a1b nog1 ruvbl2 sox3 rarab actl6a fbl sae1 hells etv4 cdk1 apela arf1 tdgf1 cenpw
smo aurkb
